# peptide chain release factor N(5)-glutamine methyltransferase activity

Organism: Macaca mulatta
Source: Gene Ontology annotations
Aspect: molecular function
Evidence codes: IEA electronic annotation

Catalysis of the reaction: L-glutaminyl-[peptide chain release factor] + S-adenosyl-L-methionine = N(5)-methyl-L-glutaminyl-[peptide chain release factor] + S-adenosyl-L-homocysteine + H+.

Genes annotated directly (1):
- HEMK1 (HemK methyltransferase family member 1): enables, IEA

Identifier: GO:0102559
Parent terms: is a protein-glutamine N-methyltransferase activity
